Organism: Saccharomyces cerevisiae
Source: YeastEnrichr library GO Biological Process 2018
Set type: genes annotated to a Gene Ontology biological process

Genes (20):
- PDR5 (ATP-binding cassette multidrug transporter PDR5)
- PDR10 (ATP-binding cassette multidrug transporter PDR10)
- VMR1 (putative ATP-binding cassette multidrug transporter VMR1)
- TPO4 (Tpo4p)
- FLR1 (Flr1p)
- PDR18 (ATP-binding cassette multidrug transporter PDR18)
- HOL1 (Hol1p)
- TPO2 (spermine transporter)
- ATR1 (borate transporter)
- QDR3 (Qdr3p)
- DTR1 (Dtr1p)
- YHK8 (Yhk8p)
- TPO1 (polyamine transporter TPO1)
- SGE1 (Sge1p)
- YDR338C (uncharacterized protein)
- AQR1 (Aqr1p)
- QDR2 (cation transporter)
- ERC1 (Erc1p)
- QDR1 (multidrug transporter)
- TPO3 (spermine transporter)

Set: drug transport (GO:0015893)
